# t cell receptor complex

Organism: Homo sapiens
Source: Harmonizome dataset COMPARTMENTS Text-mining Protein Localization Evidence Scores
Set type: cellular component
Association: protein-cellular component associations from automated text-mining of biomedical literature
Measurement: association by text-mining

A protein complex that contains a disulfide-linked heterodimer of T cell receptor (TCR) chains, which are members of the immunoglobulin superfamily, and mediates antigen recognition, ultimately resulting in T cell activation. The TCR heterodimer is associated with the CD3 complex, which consists of the nonpolymorphic polypeptides gamma, delta, epsilon, zeta, and, in some cases, eta (an RNA splice variant of zeta) or Fc epsilon chains. (Gene Ontology, GO_0042101)

Genes (186):
CD4, TRAC, GNG8, IL2, CD5, CD3G, HLA-B, CD247, THY1, LCK, CD3D, CD69, CD48, NT5C, IL2RA, CTLA4, CD44, CD8B, SELL, CD1D, NCAM1, CD2, HLA-A, IL7, CD7,
KLRB1, CDR1, PTPRC, FYN, RAG1, RAG2, FCER1G, CD19, KLRD1, KLRK1, KLRC2, TRGV7, TRGV3, TRBV9, ITGAL, CD1B, CD28, PRF1, FOXP3, IL4, AOC3, HLA-E, HLA-C, ICAM1, GZMA,
CCL25, MICA, B2M, CD86, TGFB1, CD79A, KLRC1, CDR2, CD6, NCR1, ITGA4, CD80, B3GAT1, IL7R, KLRA1P, SKAP1, MICB, SRC, CD27, IL10, H2BC6, H2BC8, H2BC10, FGF7, CD276,
HLA-DPB1, FASLG, CD40LG, CD58, PLCG1, CXCR5, CT45A1, HYI, CD38, LCP2, DLL1, HLA-DRB1, CRTAM, PBX3, TNF, TYROBP, NOTCH1, MDFI, CD320, ITGAE, NAT8, LAG3, GATA3, TIA1, PTCRA,
CD72, KIR2DL1, MYOM3, NDN, TCF12, HAUS3, HOXB3, WDR48, CBL, CCL5, MBP, ITGAM, HEBP2, ITGA5, IGHV3-30, HSPD1, SBF1, OAS2, SLC15A3, CNST, STAT5A, FYB1, STAT5B, TBX21, JCHAIN,
CD3E, PRAME, CD160, MRAP, ERCC6, SLAMF6, CSF2, CCR6, IL1A, PLXND1, PTPN3, NELFCD, DPT, IL17A, CRKL, ITK, IL5, DHDH, CD33, DNTT, IFNA1, GNLY, MAGEA4, BTLA, CCL3,
CD34, CD1C, MOG, SELE, CXCL10, PBX2, FGL2, AMH, FABP2, KIR2DL2, PCYT1A, KIR3DL1, CD8A, CD200R1, RP9, MEGF6, PHB2, JAK3, DLK1, LAT, LAT2, IGHV3-9, GZMB, LTA, LGALS7B,
KIR3DL2, RAE1, PTEN, SLC6A6, CCR7, CLMP, C5, SIGLEC10, MAGEA3, LSS, CD200
